# slow growth (part 1 of 3)

Organism: Caenorhabditis elegans
Source: WormBase phenotype annotations

Any variation that causes a reduction in growth rate compared to control.

Genes whose perturbation gives this phenotype (1891):
- aars-1: (RNAi) WBPaper00006395
- aars-2: (RNAi) WBPaper00004402; (RNAi) WBPaper00041034
- abce-1: (RNAi) WBPaper00005654; (RNAi) WBPaper00006395; (RNAi) WBPaper00024370
- abi-1 (SH3 domain-containing protein): (RNAi) WBPaper00027756
- abu-15: (RNAi) WBPaper00045960
- abu-6: (RNAi) WBPaper00045960
- abu-7: (RNAi) WBPaper00045960
- abu-8: (RNAi) WBPaper00045960
- acdh-12: (RNAi) WBPaper00006395
- acdh-13: (RNAi) WBPaper00005654; (RNAi) WBPaper00006395
- acdh-4: (RNAi) WBPaper00004402
- acn-1: (RNAi) WBPaper00005654; (RNAi) WBPaper00006295
- acox-1.4: (RNAi) WBPaper00036075
- acs-1: (RNAi) WBPaper00005654; (RNAi) WBPaper00040984
- act-1 (Actin-1): (allele) WBPaper00000741; (RNAi) WBPaper00040984
- act-2: (RNAi) WBPaper00040984
- act-3: (allele) WB:WBVar00248704; (RNAi) WBPaper00040984
- act-5: (RNAi) WBPaper00040984
- ada-2: (RNAi) WBPaper00006395
- adk-1: (RNAi) WBPaper00005654; (RNAi) WBPaper00006395
- ads-1: (RNAi) WBPaper00004460
- adsl-1: (RNAi) WBPaper00006395
- adss-1: (RNAi) WBPaper00006395
- adt-2: (RNAi) WBPaper00040984
- aex-5: (RNAi) WBPaper00004402; (RNAi) WBPaper00006395; (RNAi) WBPaper00040984
- agef-1: (RNAi) WBPaper00004402; (RNAi) WBPaper00006395
- agl-1: (allele) WB:WBVar00296426
- aha-1: (RNAi) WBPaper00006395
- ahcy-1: (RNAi) WBPaper00046981
- ajm-1: (RNAi) WBPaper00006395
- aldo-2: (RNAi) WBPaper00006395
- alg-1: (RNAi) WBPaper00006395; (RNAi) WBPaper00004772; (RNAi) WBPaper00040984
- algn-11: (RNAi) WBPaper00038455
- algn-2: (RNAi) WBPaper00005654
- alh-13: (RNAi) WBPaper00005654; (RNAi) WBPaper00006395
- alh-4: (RNAi) WBPaper00005654; (RNAi) WBPaper00040984
- alh-6: (RNAi) WBPaper00006395
- ama-1: (RNAi) WBPaper00005654; (RNAi) WBPaper00044530
- ampd-1: (RNAi) WBPaper00006395
- anc-1 (Calponin-homology (CH) domain-containing protein;KASH domain-containing protein;Nuclear anchorage protein 1): (RNAi) WBPaper00006395
- anr-1: (RNAi) WBPaper00005599
- anr-11: (RNAi) WBPaper00006395
- anr-53: (RNAi) WBPaper00040984
- ant-1.1: (RNAi) WBPaper00026635; (RNAi) WBPaper00040984; (RNAi) WBPaper00046981
- apa-2: (RNAi) WBPaper00006395; (RNAi) WBPaper00036377
- apg-1: (RNAi) WBPaper00004402
- apm-1: (RNAi) WBPaper00004402; (RNAi) WBPaper00040984
- apy-1 (Apyrase apy-1): (RNAi) WBPaper00031456
- arf-1: (RNAi) WBPaper00006395
- arf-5: (RNAi) WBPaper00005654; (RNAi) WBPaper00027756
- arf-6: (allele) WB:WBVar00250440
- arp-1: (RNAi) WBPaper00024497
- arp-11 (Actin-related protein 10): (RNAi) WBPaper00005654; (RNAi) WBPaper00006395
- arx-2: (RNAi) WBPaper00005654
- arx-3 (Actin-related protein 2/3 complex subunit): (RNAi) WBPaper00006395
- arx-5: (RNAi) WBPaper00006395
- arx-6: (RNAi) WBPaper00006395
- asb-1: (RNAi) WBPaper00006395; (RNAi) WBPaper00024944
- asb-2: (RNAi) WBPaper00024944; (RNAi) WBPaper00041034
- ascc-1: (RNAi) WBPaper00031153
- asd-2: (RNAi) WBPaper00006395
- asg-1: (RNAi) WBPaper00004402; (RNAi) WBPaper00006395; (RNAi) WBPaper00024944
- asg-2 (putative ATP synthase subunit g 2, mitochondrial): (allele) WB:WBVar00250464; (RNAi) WBPaper00005654; (RNAi) WBPaper00006395; 3 more
- asns-1: (RNAi) WBPaper00006395
- aspm-1: (RNAi) WBPaper00006395
- atad-3: (RNAi) WBPaper00005599; (RNAi) WBPaper00040984
- atfs-1: (RNAi) WBPaper00041212; (RNAi) WBPaper00041370
- atg-18: (RNAi) WBPaper00006395
- atgl-1 (PNPLA domain-containing protein;Patatin-like phospholipase domain-containing protein atgl-1): (RNAi) WBPaper00040984
- atp-1: (RNAi) WBPaper00004402; (RNAi) WBPaper00040984
- atp-2: (RNAi) WBPaper00024944; (RNAi) WBPaper00040984
- atp-3: (RNAi) WBPaper00040984
- atp-4: (RNAi) WBPaper00005654; (RNAi) WBPaper00040984
- atp-5: (RNAi) WBPaper00005654; (RNAi) WBPaper00024497; (RNAi) WBPaper00040984
- attf-3: (RNAi) WBPaper00005654
- B0024.4: (RNAi) WBPaper00005654; (RNAi) WBPaper00030811
- B0025.5: (RNAi) WBPaper00004402
- B0025.8: (RNAi) WBPaper00004402
- B0035.15 (uncharacterized protein): (RNAi) WBPaper00006395
- B0207.6 (GPN-loop GTPase 2): (RNAi) WBPaper00006395
- B0250.19 (ncRNA): (RNAi) WBPaper00040984
- B0250.7: (RNAi) WBPaper00005654; (RNAi) WBPaper00006395; (RNAi) WBPaper00040984
- B0250.8: (RNAi) WBPaper00006395
- B0280.9: (RNAi) WBPaper00005654
- B0412.6: (RNAi) WBPaper00005654; (RNAi) WBPaper00027135; (RNAi) WBPaper00040984; 1 more
- B0412.7: (RNAi) WBPaper00005654; (RNAi) WBPaper00027135; (RNAi) WBPaper00040984
- B0513.91: (allele) WB:WBVar00252186
- bah-2: (RNAi) WBPaper00040984
- bbln-1: (RNAi) WBPaper00005654; (RNAi) WBPaper00041034
- bcas-2 (Pre-mRNA-splicing factor SPF27): (RNAi) WBPaper00005654; (RNAi) WBPaper00024497
- bcf-1: (RNAi) WBPaper00004651; (RNAi) WBPaper00006395; (RNAi) WBPaper00039838
- bckd-1B: (RNAi) WBPaper00006395
- bcl-11: (RNAi) WBPaper00006395
- bcmo-1: (RNAi) WBPaper00030811
- bcmo-2: (RNAi) WBPaper00030811
- bcs-1: (RNAi) WBPaper00005599; (RNAi) WBPaper00005654; (RNAi) WBPaper00006395
- bec-1 (Beclin homolog): (RNAi) WBPaper00006395
- bed-3: (RNAi) WBPaper00040984
- bir-1: (RNAi) WBPaper00024497
- blmp-1: (allele) WB:WBVar00249587
- bop-1: (RNAi) WBPaper00005654; (RNAi) WBPaper00042204
- btb-4: (RNAi) WBPaper00006395
- bus-17: (allele) WBPaper00037686
- bus-18: (allele) WBPaper00026735
- bus-24: (RNAi) WBPaper00006395
- bus-4: (allele) WBPaper00037686
- bus-8B: (RNAi) WBPaper00006395
- byn-1: (RNAi) WBPaper00005654; (RNAi) WBPaper00036429
- C01B10.11: (RNAi) WBPaper00040984
- C02C6.16: (allele) WBPaper00002892
- C03D6.1: (RNAi) WBPaper00004402; (RNAi) WBPaper00006395; (RNAi) WBPaper00024924; 1 more
- C03H5.10: (RNAi) WBPaper00040984; (RNAi) WBPaper00046981
- C05B5.4: (RNAi) WBPaper00006395
- C05C12.1 (Protein kinase domain-containing protein): (RNAi) WBPaper00004651
- C05C8.7: (RNAi) WBPaper00005654
- C06A1.9: (RNAi) WBPaper00040984
- C07F11.2: (RNAi) WBPaper00006395
- C07H6.2: (RNAi) WBPaper00005654
- C08F8.2: (RNAi) WBPaper00006395; (RNAi) WBPaper00031057
- C10G11.1: (RNAi) WBPaper00024497
- C13B9.2 (glycerate kinase type-2 family protein): (RNAi) WBPaper00006395
- C14B9.2: (RNAi) WBPaper00004651; (RNAi) WBPaper00006395
- C14C10.8: (RNAi) WBPaper00024497; (RNAi) WBPaper00042204
- C15C6.3: (RNAi) WBPaper00006395
- C15C8.4: (RNAi) WBPaper00006395
- C15H9.4: (RNAi) WBPaper00005654; (RNAi) WBPaper00006395
- C16A3.11 (ncRNA): (RNAi) WBPaper00040984
- C16A3.5: (RNAi) WBPaper00005654
- C16A3.6: (RNAi) WBPaper00005654; (RNAi) WBPaper00042204
- C16C10.1 (putative mitochondrial carrier C16C10.1): (RNAi) WBPaper00005654
- C16D2.1: (RNAi) WBPaper00027756
- C18D11.3: (RNAi) WBPaper00030811
- C23H3.5: (RNAi) WBPaper00006395
- C24D10.4 (ER to Golgi transport-related protein): (RNAi) WBPaper00006395
- C24G6.8: (RNAi) WBPaper00005654; (RNAi) WBPaper00006395
- C25A1.16: (RNAi) WBPaper00004402; (RNAi) WBPaper00006395
- C26F1.3: (RNAi) WBPaper00006395
- C27F2.10: (RNAi) WBPaper00005654
- C27F2.4: (allele) WBPaper00057242; (RNAi) WBPaper00005654; (RNAi) WBPaper00006395
- C29F3.7: (RNAi) WBPaper00005654
- C29F7.2: (RNAi) WBPaper00030811
- C29H12.2: (RNAi) WBPaper00006395
- C30F12.2: (RNAi) WBPaper00040984
- C30H6.9: (allele) WBPaper00035985
- C32E12.4: (RNAi) WBPaper00004651
- C32F10.8: (RNAi) WBPaper00036429
- C32F10.9 (ncRNA): (RNAi) WBPaper00036429
- C33D12.17 (ncRNA): (allele) WBPaper00032309
- C33F10.8: (RNAi) WBPaper00006395
- C34C12.8: (RNAi) WBPaper00005654
- C35D10.1 (ER membrane protein complex subunit 7 homolog): (RNAi) WBPaper00006395
- C35D10.5: (RNAi) WBPaper00004403; (RNAi) WBPaper00005654; (RNAi) WBPaper00006395
- C36B1.14: (RNAi) WBPaper00004402
- C36E8.4: (RNAi) WBPaper00036429
- C37A5.11: (RNAi) WBPaper00028984
- C37C3.2: (RNAi) WBPaper00005654; (RNAi) WBPaper00041034
- C37H5.5: (RNAi) WBPaper00005599; (RNAi) WBPaper00005654
- C39F7.1: (RNAi) WBPaper00006395
- C41C4.16: (RNAi) WBPaper00005654; (RNAi) WBPaper00006395
- C41C4.17: (RNAi) WBPaper00005654; (RNAi) WBPaper00006395
- C42C1.3: (RNAi) WBPaper00005654; (RNAi) WBPaper00040984
- C43E11.9: (RNAi) WBPaper00004402; (RNAi) WBPaper00042204
- C44B9.2: (RNAi) WBPaper00006395
- C44C1.1: (RNAi) WBPaper00006395
- C45E1.5: (RNAi) WBPaper00036075
- C45G9.10: (RNAi) WBPaper00027135
- C46G7.1: (RNAi) WBPaper00005654; (RNAi) WBPaper00006395; (RNAi) WBPaper00040984
- C47E12.2: (RNAi) WBPaper00005599; (RNAi) WBPaper00005654; (RNAi) WBPaper00006395
- C47E8.11 (uncharacterized protein): (RNAi) WBPaper00040984
- C48B4.9 (uncharacterized protein): (RNAi) WBPaper00005654; (RNAi) WBPaper00006395
- C48B6.2: (RNAi) WBPaper00004402
- C48E7.1: (RNAi) WBPaper00036429
- C50D2.1: (RNAi) WBPaper00006395; (RNAi) WBPaper00042204
- C50F4.12 (Transcription termination factor 3, mitochondrial): (RNAi) WBPaper00004402
- C50F4.4: (RNAi) WBPaper00004402
- C52E4.12: (RNAi) WBPaper00036429
- C52E4.7: (RNAi) WBPaper00036429
- C53H9.2: (RNAi) WBPaper00004402; (RNAi) WBPaper00040984
- C56A3.4: (RNAi) WBPaper00005654
- cand-1: (allele) WB:WBVar00250656
- cap-1: (RNAi) WBPaper00005654
- cap-2: (RNAi) WBPaper00005654
- capg-1: (RNAi) WBPaper00006395
- capg-2: (RNAi) WBPaper00005599
- car-1: (RNAi) WBPaper00040984
- cars-1: (RNAi) WBPaper00004402; (RNAi) WBPaper00040984; (RNAi) WBPaper00041034
- cas-2 (C-CAP/cofactor C-like domain-containing protein): (RNAi) WBPaper00040984
- cbp-1: (allele) WBPaper00026863
- cbp-3: (RNAi) WBPaper00040984
- ccar-1: (RNAi) WBPaper00006395
- ccdc-47: (RNAi) WBPaper00040984
- ccdc-55: (RNAi) WBPaper00005654
- ccf-1: (RNAi) WBPaper00005654
- cchl-1: (RNAi) WBPaper00005654; (RNAi) WBPaper00005659; (RNAi) WBPaper00006395
- ccnk-1: (RNAi) WBPaper00005654; (RNAi) WBPaper00006395; (RNAi) WBPaper00005736
- cct-1: (RNAi) WBPaper00005654; (RNAi) WBPaper00040984
- cct-2 (T-complex protein 1 subunit beta): (RNAi) WBPaper00005654; (RNAi) WBPaper00040984
- cct-4: (RNAi) WBPaper00040984
- cct-7: (RNAi) WBPaper00040984
- cct-8: (RNAi) WBPaper00005654; (RNAi) WBPaper00006395; (RNAi) WBPaper00040984
- cdc-14 (Tyrosine-protein phosphatase cdc-14): (RNAi) WBPaper00005736
- cdc-25.2: (RNAi) WBPaper00005654
- cdc-37: (RNAi) WBPaper00005654; (RNAi) WBPaper00006395
- cdc-48.1: (RNAi) WBPaper00040984
- cdc-48.2: (RNAi) WBPaper00006395
- cdc-48.3: (RNAi) WBPaper00004402; (RNAi) WBPaper00006395; (RNAi) WBPaper00032264
- cdc-6: (RNAi) WBPaper00004402
- cdc-7: (allele) WB:WBVar00252888
- cdd-2: (allele) WB:WBVar00249771
- cdh-1: (RNAi) WBPaper00006395
- cdk-1: (RNAi) WBPaper00006395
- cdk-11.1: (RNAi) WBPaper00005736
- cdk-12: (RNAi) WBPaper00005654; (RNAi) WBPaper00006395; (RNAi) WBPaper00027756; 1 more
- cdk-8 (Cyclin-dependent kinase 8): (RNAi) WBPaper00027756
- cdk-9: (RNAi) WBPaper00006395
- cdl-1: (RNAi) WBPaper00005654
- cdr-1: (RNAi) WBPaper00030811
- cdr-4 (CaDmium Responsive): (RNAi) WBPaper00030811
- cdt-2: (RNAi) WBPaper00006395
- cec-2 (Chromo domain-containing protein): (RNAi) WBPaper00006395
- cee-1: (RNAi) WBPaper00006395
- ceh-20: (allele) WBPaper00028766; (RNAi) WBPaper00006395
- ceh-22: (RNAi) WBPaper00006395
- ceh-27: (RNAi) WBPaper00040984
- ceh-28: (allele) WB:WBVar00250265
- ceh-31: (allele) WBPaper00032309
- ceh-32: (RNAi) WBPaper00027756
- ceh-6: (RNAi) WBPaper00006395; (RNAi) WBPaper00004509
- ceh-86: (RNAi) WBPaper00042204
- cel-1: (RNAi) WBPaper00006395
- cest-17: (RNAi) WBPaper00006395
- cfim-2: (RNAi) WBPaper00029058
- cha-1: (allele) WB:WBVar00095135
- chat-1 (CDC50 family protein chat-1): (RNAi) WBPaper00006395
- chk-1: (RNAi) WBPaper00006395
- chs-1: (RNAi) WBPaper00004402
- chs-2: (RNAi) WBPaper00005654
- chtb-1: (RNAi) WBPaper00028984
- clc-8: (RNAi) WBPaper00042204
- clec-117 (C-type lectin domain-containing protein): (RNAi) WBPaper00005654
- clec-119: (RNAi) WBPaper00006395
- clec-12: (RNAi) WBPaper00030811
- clec-13: (RNAi) WBPaper00030811
- clec-15: (RNAi) WBPaper00030811
- clec-18: (RNAi) WBPaper00006395
- clec-210: (RNAi) WBPaper00030811
- clec-41: (RNAi) WBPaper00006395
- clik-2 (Calponin-like protein clik-2): (RNAi) WBPaper00006395
- clk-1: (allele) WBPaper00041212
- clk-3: (allele) WB:WBVar00241246
- clpp-1: (RNAi) WBPaper00006395
- clsp-1: (RNAi) WBPaper00006395
- cmd-1: (RNAi) WBPaper00005654; (RNAi) WBPaper00040984
- cnx-1: (allele) WBPaper00026928
- coa-5 (Cytochrome c oxidase assembly factor 5): (RNAi) WBPaper00006395
- cogc-1: (RNAi) WBPaper00006395
- cogc-2: (RNAi) WBPaper00004651; (RNAi) WBPaper00005654
- cogc-4: (RNAi) WBPaper00005654; (RNAi) WBPaper00006395
- col-101: (RNAi) WBPaper00006395
- col-131: (RNAi) WBPaper00005654
- col-133: (RNAi) WBPaper00006395
- col-166: (RNAi) WBPaper00006395
- col-167: (RNAi) WBPaper00006395
- col-168: (RNAi) WBPaper00006395
- col-169: (RNAi) WBPaper00006395
- col-170: (RNAi) WBPaper00006395
- comt-5: (RNAi) WBPaper00030811
- copa-1: (RNAi) WBPaper00006395
- cope-1: (RNAi) WBPaper00006395
- copg-1: (RNAi) WBPaper00006395; (RNAi) WBPaper00042204
- coq-1: (RNAi) WBPaper00006395
- coq-8: (RNAi) WBPaper00006395
- cox-11: (RNAi) WBPaper00005654; (RNAi) WBPaper00006395
- cox-15: (RNAi) WBPaper00005654; (RNAi) WBPaper00006395
- cox-18: (RNAi) WBPaper00006395
- cox-4: (RNAi) WBPaper00004402; (RNAi) WBPaper00005659; (RNAi) WBPaper00040984
- cox-5A: (RNAi) WBPaper00040984
- cox-5B: (RNAi) WBPaper00004402; (RNAi) WBPaper00005659; (RNAi) WBPaper00040984
- cox-6A (Cytochrome c oxidase subunit 6A, mitochondrial): (RNAi) WBPaper00026635
- cox-6B: (RNAi) WBPaper00005654; (RNAi) WBPaper00040984
- cox-6C: (RNAi) WBPaper00005654; (RNAi) WBPaper00006395; (RNAi) WBPaper00040984
- cox-7C: (RNAi) WBPaper00005659; (RNAi) WBPaper00040984
- cpf-1: (RNAi) WBPaper00030790
- cpl-1: (RNAi) WBPaper00005654; (RNAi) WBPaper00006395; (RNAi) WBPaper00005099; 1 more
- cri-3: (RNAi) WBPaper00006395
- crn-1 (Flap endonuclease 1): (RNAi) WBPaper00006395
- crn-3: (RNAi) WBPaper00005654
- crn-5: (RNAi) WBPaper00005654
- cror-1: (RNAi) WBPaper00005654
- crp-1: (RNAi) WBPaper00031857
- csn-2: (RNAi) WBPaper00004402
- csnk-1: (RNAi) WBPaper00004402
- csp-2: (RNAi) WBPaper00042204
- ctps-1: (RNAi) WBPaper00005654
- cts-1: (RNAi) WBPaper00024497; (RNAi) WBPaper00041034
- cua-1: (RNAi) WBPaper00006395; (RNAi) WBPaper00028984
- cul-4: (RNAi) WBPaper00006395
- cul-6: (RNAi) WBPaper00005736
- cuti-1: (RNAi) WBPaper00006395
- cyc-1: (RNAi) WBPaper00004402; (RNAi) WBPaper00040984; (RNAi) WBPaper00042204
- cyc-2.1: (RNAi) WBPaper00005654; (RNAi) WBPaper00042204
- cyc-2.2: (RNAi) WBPaper00024944
- cyh-1: (RNAi) WBPaper00006395
- cyl-1 (Cyclin L homolog cyl-1): (RNAi) WBPaper00005654; (RNAi) WBPaper00036429
- cyp-13A4: (RNAi) WBPaper00006395; (RNAi) WBPaper00030811
- cyp-13A5: (RNAi) WBPaper00030811
- cyp-13A6 (Putative cytochrome P450 CYP13A6): (RNAi) WBPaper00030811
- cyp-33C5: (RNAi) WBPaper00030811
- cyp-33C7: (RNAi) WBPaper00030811
- cytb-5.1: (RNAi) WBPaper00005654; (RNAi) WBPaper00006395
- czw-1: (RNAi) WBPaper00005654
- D1007.20: (RNAi) WBPaper00024924; (RNAi) WBPaper00040984
- D1046.6 (ncRNA): (RNAi) WBPaper00029058
- D1069.3: (RNAi) WBPaper00006395
- D2030.3: (RNAi) WBPaper00004402
- D2045.9: (RNAi) WBPaper00006395
- D2096.14 (ncRNA): (RNAi) WBPaper00005654; (RNAi) WBPaper00006395; (RNAi) WBPaper00027756
- dab-1: (RNAi) WBPaper00005654; (RNAi) WBPaper00006395
- dad-1: (RNAi) WBPaper00004402
- daf-18: (RNAi) WBPaper00032946
- dars-1: (RNAi) WBPaper00040984; (RNAi) WBPaper00041034
- dbr-1: (RNAi) WBPaper00005599; (RNAi) WBPaper00006395
- dcaf-1: (RNAi) WBPaper00006395
- dcaf-13: (RNAi) WBPaper00005654; (RNAi) WBPaper00036429; (RNAi) WBPaper00042204
- dcap-1: (allele) WB:WBVar00251934
- dcn-1: (RNAi) WBPaper00006395
- dcp-66: (RNAi) WBPaper00006395
- dcr-1: (RNAi) WBPaper00006395
- dct-18: (RNAi) WBPaper00005654; (RNAi) WBPaper00006395
- ddb-1: (allele) WB:WBVar00250734; (RNAi) WBPaper00005654; (RNAi) WBPaper00006395; 1 more
- ddl-3: (RNAi) WBPaper00006395
- ddo-3: (allele) WBPaper00040844
- ddx-10: (RNAi) WBPaper00031057
- ddx-15 (Pre-mRNA-splicing factor ATP-dependent RNA helicase ddx-15;RNA helicase): (RNAi) WBPaper00005654; (RNAi) WBPaper00031057; (RNAi) WBPaper00003968
- ddx-17: (RNAi) WBPaper00031057
- ddx-27: (RNAi) WBPaper00031057
- ddx-46: (RNAi) WBPaper00006395; (RNAi) WBPaper00031057
- dec-11: (allele) WB:WBVar00242546
- dec-12: (allele) WB:WBVar00242549
- dec-2: (allele) WB:WBVar00242484
- dhc-1: (RNAi) WBPaper00040984
- dhcr-7: (RNAi) WBPaper00040984
- dhs-28: (RNAi) WBPaper00005654; (RNAi) WBPaper00006395
- did-2: (RNAi) WBPaper00004402; (RNAi) WBPaper00025169
- die-1: (RNAi) WBPaper00005654
- din-1: (RNAi) WBPaper00027756
- dis-3: (RNAi) WBPaper00005654
- dkc-1: (RNAi) WBPaper00004403; (RNAi) WBPaper00005599
- dlat-1: (RNAi) WBPaper00005654; (RNAi) WBPaper00006395; (RNAi) WBPaper00041034
- dlc-1: (RNAi) WBPaper00006395
- dld-1 (Dihydrolipoyl dehydrogenase, mitochondrial): (RNAi) WBPaper00040984
- dli-1: (RNAi) WBPaper00005654; (RNAi) WBPaper00006395
- dlst-1: (RNAi) WBPaper00005654; (RNAi) WBPaper00040984; (RNAi) WBPaper00041034
- dnj-11: (allele) WBPaper00031670
- dnj-22 (J domain-containing protein): (RNAi) WBPaper00005599
- dnj-25: (RNAi) WBPaper00004538
- dohh-1: (RNAi) WBPaper00005654; (RNAi) WBPaper00006395; (RNAi) WBPaper00036429
- dph-1: (RNAi) WBPaper00042204
- dpy-22: (allele) WB:WBVar00143373; (RNAi) WBPaper00027756
- dpy-23 (AP-2 complex subunit mu): (RNAi) WBPaper00006395
- dpy-26: (allele) WBPaper00000666
- dpy-27: (RNAi) WBPaper00006395
- dpy-28: (RNAi) WBPaper00006395
- dpy-30: (allele) WB:WBVar00275328; (RNAi) WBPaper00027756
- dpy-7: (RNAi) WBPaper00006395
- dre-1: (RNAi) WBPaper00042204
- drh-3: (RNAi) WBPaper00031057
- drl-1: (RNAi) WBPaper00005654; (RNAi) WBPaper00006395; (RNAi) WBPaper00040984
- droe-8: (RNAi) WBPaper00030811
- drp-1: (allele) WB:WBVar00250125
- dsc-4: (RNAi) WBPaper00006395
- dsh-2: (RNAi) WBPaper00027756
- dve-1: (RNAi) WBPaper00005654; (RNAi) WBPaper00031084; (RNAi) WBPaper00040984
- dxbp-1: (RNAi) WBPaper00006395
- dyci-1: (RNAi) WBPaper00040984
- dyf-13: (allele) WBPaper00002087
- dyf-2: (RNAi) WBPaper00005654
- dyn-1: (allele) WBPaper00002892
- E02D9.1: (RNAi) WBPaper00006395
- E02H1.1: (RNAi) WBPaper00005654; (RNAi) WBPaper00036429
- E02H1.6: (RNAi) WBPaper00027687
- E03H4.8: (RNAi) WBPaper00004402; (RNAi) WBPaper00006395
- eak-6: (RNAi) WBPaper00028984
- ears-1: (RNAi) WBPaper00040984; (RNAi) WBPaper00041034
- ears-2 (Nondiscriminating glutamyl-tRNA synthetase EARS2, mitochondrial): (RNAi) WBPaper00006395
- eat-2: (allele) WBPaper00037063
- eat-3: (RNAi) WBPaper00005599; (RNAi) WBPaper00031851
- eat-6: (RNAi) WBPaper00040984; (RNAi) WBPaper00042204
- ech-6: (RNAi) WBPaper00005654
- eef-1A.2: (RNAi) WBPaper00005654; (RNAi) WBPaper00041034
- eef-1B.1: (RNAi) WBPaper00005654
- eef-1G: (RNAi) WBPaper00005654; (RNAi) WBPaper00006395; (RNAi) WBPaper00041034; 1 more
- eef-2: (RNAi) WBPaper00040984; (RNAi) WBPaper00041034; (RNAi) WBPaper00042204
- efr-3: (RNAi) WBPaper00005599
- egl-18: (RNAi) WBPaper00005654; (RNAi) WBPaper00027756
- egl-27: (RNAi) WBPaper00027756
- egl-30: (allele) WB:WBVar00089674
- egl-33: (allele) WB:WBVar00089287
- egl-44 (TEA domain-containing protein;Transcription enhancer factor-like protein egl-44): (allele) WB:WBVar00089874
- egl-45: (RNAi) WBPaper00040984; (RNAi) WBPaper00041034
- egl-46: (RNAi) WBPaper00004651
- egl-8: (RNAi) WBPaper00005654; (RNAi) WBPaper00006395
- ego-1: (RNAi) WBPaper00004402; (RNAi) WBPaper00027756
- ehbp-1: (RNAi) WBPaper00036404
- eif-1: (RNAi) WBPaper00005654; (RNAi) WBPaper00041034
- eif-1.A: (RNAi) WBPaper00005654; (RNAi) WBPaper00040984; (RNAi) WBPaper00042204
- eif-2Bbeta: (RNAi) WBPaper00004402
- eif-2Bdelta: (RNAi) WBPaper00005599; (RNAi) WBPaper00005654
- eif-2Bepsilon: (RNAi) WBPaper00006395
- eif-2beta: (allele) WBPaper00035977
- eif-2Bgamma: (RNAi) WBPaper00005654
- eif-2gamma: (RNAi) WBPaper00006395; (RNAi) WBPaper00040984
- eif-3.B: (RNAi) WBPaper00005654; (RNAi) WBPaper00040984
- eif-3.D: (RNAi) WBPaper00005654; (RNAi) WBPaper00006395
- eif-3.F: (RNAi) WBPaper00024497; (RNAi) WBPaper00040984
- eif-3.G: (RNAi) WBPaper00005654
- eif-3.H (Eukaryotic translation initiation factor 3 subunit H): (RNAi) WBPaper00004402; (RNAi) WBPaper00006395
- eif-3.I (Eukaryotic translation initiation factor 3 subunit I;Serine-threonine kinase receptor-associated protein): (RNAi) WBPaper00041034
- eif-3.J: (RNAi) WBPaper00006395
- eif-4A3 (RNA helicase): (RNAi) WBPaper00040984
- eif-6: (RNAi) WBPaper00004402
- ekl-4: (RNAi) WBPaper00004402; (RNAi) WBPaper00006395
- ekl-6 (RTP1_C1 domain-containing protein): (RNAi) WBPaper00006395
- ekl-7: (RNAi) WBPaper00006395
- elac-2: (RNAi) WBPaper00005654; (RNAi) WBPaper00006395; (RNAi) WBPaper00006401
- elb-1: (RNAi) WBPaper00026616
- elc-1: (RNAi) WBPaper00026616
- ell-1: (RNAi) WBPaper00040146
- elo-2: (RNAi) WBPaper00005654; (RNAi) WBPaper00005728; (RNAi) WBPaper00006395; 1 more
- elo-3: (RNAi) WBPaper00005654; (RNAi) WBPaper00040984
- elo-5: (RNAi) WBPaper00005654; (RNAi) WBPaper00006395; (RNAi) WBPaper00040984
- elo-6: (RNAi) WBPaper00005654; (RNAi) WBPaper00006395
- elt-2: (RNAi) WBPaper00040984
- emb-4: (RNAi) WBPaper00031057
- emb-5: (RNAi) WBPaper00040984
- emb-8: (RNAi) WBPaper00006395; (RNAi) WBPaper00024497
- emb-9: (RNAi) WBPaper00004403
- emc-1: (RNAi) WBPaper00006395
- emc-2: (RNAi) WBPaper00006395
- emc-5: (RNAi) WBPaper00004651
- emc-6: (allele) WBPaper00042060
- eme-1: (RNAi) WBPaper00040984
- enol-1 (Enolase): (RNAi) WBPaper00005654
- enpl-1: (RNAi) WBPaper00005654
- ent-4: (allele) WBPaper00067042
- epc-1: (RNAi) WBPaper00006395
- epg-8: (RNAi) WBPaper00006395
- epic-1: (RNAi) WBPaper00005654
- epn-1: (RNAi) WBPaper00006395
- eps-8: (RNAi) WBPaper00005654; (RNAi) WBPaper00006395; (RNAi) WBPaper00040984
- ept-1: (RNAi) WBPaper00006395
- erfa-1: (RNAi) WBPaper00041034
- erfa-3: (RNAi) WBPaper00005654
- erm-1: (RNAi) WBPaper00004402; (RNAi) WBPaper00006395
- erp-44.1: (RNAi) WBPaper00006395
- evl-20: (RNAi) WBPaper00006395
- exoc-8: (RNAi) WBPaper00006395
- exos-1: (RNAi) WBPaper00005654; (RNAi) WBPaper00006395
- exos-3: (allele) WB:WBVar00603999
- exos-4.1: (RNAi) WBPaper00005599; (RNAi) WBPaper00005654
- exos-7: (RNAi) WBPaper00005654
- exos-9: (RNAi) WBPaper00005654
- F01G12.t1 (tRNA-Glu): (RNAi) WBPaper00006395
- F01G4.6: (RNAi) WBPaper00005654; (RNAi) WBPaper00026635
- F02E9.3: (RNAi) WBPaper00036429
- F07E5.5: (RNAi) WBPaper00006395; (RNAi) WBPaper00036429
- F08B1.8: (RNAi) WBPaper00041045
- F08H9.11: (RNAi) WBPaper00030811
- F09E5.11 (Transmembrane protein 199): (RNAi) WBPaper00005654
- F10E7.5: (RNAi) WBPaper00005654
- F10E7.6: (RNAi) WBPaper00005654
- F10E7.9 (Amino acid permease/ SLC12A domain-containing protein): (RNAi) WBPaper00005654
- F10E9.4: (RNAi) WBPaper00005654
- F10E9.5: (RNAi) WBPaper00005654
- F10E9.7: (RNAi) WBPaper00006395
- F10G7.5: (RNAi) WBPaper00005654
- F13C5.1: (RNAi) WBPaper00036429
- F13E6.2: (RNAi) WBPaper00004651
- F13H8.2: (RNAi) WBPaper00006395
- F14B6.6: (RNAi) WBPaper00006395
- F16B4.5: (RNAi) WBPaper00005654; (RNAi) WBPaper00006395
- F16B4.6: (RNAi) WBPaper00006395
- F17C11.14: (RNAi) WBPaper00005654; (RNAi) WBPaper00006395; (RNAi) WBPaper00041034; 1 more
- F17C11.15: (RNAi) WBPaper00005654; (RNAi) WBPaper00006395; (RNAi) WBPaper00041034; 1 more
- F20D6.9 (Histone H2A/H2B/H3 domain-containing protein): (RNAi) WBPaper00006395
- F21D5.5: (RNAi) WBPaper00005654
- F21D5.6: (RNAi) WBPaper00005654
- F22B3.8: (RNAi) WBPaper00005654
- F23B12.7: (RNAi) WBPaper00005654
- F23F1.5: (RNAi) WBPaper00005654
- F23H11.5: (RNAi) WBPaper00005654; (RNAi) WBPaper00040984
- F23H12.5: (RNAi) WBPaper00004651
- F25H2.12: (RNAi) WBPaper00004402; (RNAi) WBPaper00006395; (RNAi) WBPaper00024497
- F25H2.14: (RNAi) WBPaper00004402; (RNAi) WBPaper00006395; (RNAi) WBPaper00024497
- F25H2.4: (RNAi) WBPaper00004402; (RNAi) WBPaper00006395
- F25H8.2: (RNAi) WBPaper00006395
- F26A10.2: (RNAi) WBPaper00024497
- F26A3.5: (RNAi) WBPaper00040984
- F26D10.24: (RNAi) WBPaper00040984
- F26E4.14 (ncRNA): (RNAi) WBPaper00004402; (RNAi) WBPaper00005659; (RNAi) WBPaper00040984
- F26G1.1: (RNAi) WBPaper00004651
- F27C1.2: (RNAi) WBPaper00006395
- F27C1.3: (RNAi) WBPaper00004402; (RNAi) WBPaper00005654
- F28C6.11: (RNAi) WBPaper00005654
- F28C6.8: (RNAi) WBPaper00006395
- F29A7.6: (RNAi) WBPaper00005654
- F29B9.11: (RNAi) WBPaper00005654; (RNAi) WBPaper00042204
- F30A10.9: (RNAi) WBPaper00004402; (RNAi) WBPaper00006395
- F31D4.2: (RNAi) WBPaper00005654
- F32D8.13 (Phosphomevalonate kinase): (RNAi) WBPaper00006395; (RNAi) WBPaper00040984
- F32D8.5: (RNAi) WBPaper00006395
- F32H2.6: (RNAi) WBPaper00040984
- F32H5.1: (RNAi) WBPaper00005654; (RNAi) WBPaper00006395
- F33D11.10: (RNAi) WBPaper00031057; (RNAi) WBPaper00040984
- F33D4.6: (RNAi) WBPaper00027756
- F34H10.1: (RNAi) WBPaper00028984
- F35A5.5: (RNAi) WBPaper00006395
- F35A5.t1 (tRNA-Val): (RNAi) WBPaper00006395
- F36A2.7: (RNAi) WBPaper00004402; (RNAi) WBPaper00024497; (RNAi) WBPaper00040984
- F36D3.1: (RNAi) WBPaper00004651
- F38A1.8: (RNAi) WBPaper00005654
- F40F11.3: (RNAi) WBPaper00005654
- F40G12.13: (RNAi) WBPaper00030811
- F40G12.14: (RNAi) WBPaper00030811
- F40G9.17: (RNAi) WBPaper00005654; (RNAi) WBPaper00006395; (RNAi) WBPaper00038455
- F40G9.23: (allele) WB:WBVar00250507
- F42A8.1 (uncharacterized protein): (RNAi) WBPaper00006395
- F42C5.3: (RNAi) WBPaper00030811
- F43C1.7: (RNAi) WBPaper00036429
- F44E5.1: (RNAi) WBPaper00005654; (RNAi) WBPaper00006395; (RNAi) WBPaper00026635
- F44E5.4: (RNAi) WBPaper00030811
- F44E5.5 (Heat shock protein 70): (RNAi) WBPaper00030811
- F44G4.1: (RNAi) WBPaper00005654
- F45H10.2: (RNAi) WBPaper00005654; (RNAi) WBPaper00046981
- F46B6.6: (RNAi) WBPaper00006395
- F47B7.2: (RNAi) WBPaper00005654; (RNAi) WBPaper00006395
- F47B8.10 (Major facilitator superfamily (MFS) profile domain-containing protein): (RNAi) WBPaper00005654
- F49B2.6: (RNAi) WBPaper00006395
- F49C12.11: (RNAi) WBPaper00027756
- F49C12.12: (RNAi) WBPaper00027756
- F49H6.5: (RNAi) WBPaper00030811
- F52B11.2: (RNAi) WBPaper00005654
- F53A3.7: (RNAi) WBPaper00032174
- F53E10.6: (RNAi) WBPaper00005654; (RNAi) WBPaper00006395
- F53E2.2 (Actin-depolymerizing factor 1): (RNAi) WBPaper00040984
- F53F1.14: (RNAi) WBPaper00006395
- F53F1.2 (NADP-dependent oxidoreductase domain-containing protein): (RNAi) WBPaper00006395
- F53F4.11: (RNAi) WBPaper00005654
- F53G12.12: (RNAi) WBPaper00004402; (RNAi) WBPaper00040984; (RNAi) WBPaper00046981
- F53H2.1: (RNAi) WBPaper00030811
- F54B11.8: (RNAi) WBPaper00040984
- F54C9.12 (ncRNA): (RNAi) WBPaper00040984
- F54C9.9: (RNAi) WBPaper00005654
- F54D1.6: (RNAi) WBPaper00005654
- F54D5.5: (RNAi) WBPaper00006395
- F54E7.10: (RNAi) WBPaper00040984
- F54E7.11: (RNAi) WBPaper00040984
- F54F2.7: (RNAi) WBPaper00006395
- F55A12.2: (RNAi) WBPaper00006395
- F55F10.1: (RNAi) WBPaper00005654
- F55F8.2: (RNAi) WBPaper00005599; (RNAi) WBPaper00006395; (RNAi) WBPaper00031057; 2 more
- F56B3.2: (RNAi) WBPaper00006395
- F56B3.4: (RNAi) WBPaper00006395
- F56C9.12: (RNAi) WBPaper00040984
- F56D2.2: (RNAi) WBPaper00031057
- F57B10.8: (RNAi) WBPaper00004402
- F57B9.3: (RNAi) WBPaper00031057; (RNAi) WBPaper00040984; (RNAi) WBPaper00041034
- F57B9.8: (RNAi) WBPaper00036429
- F58A6.1: (RNAi) WBPaper00005654
- F58B3.4: (RNAi) WBPaper00005599; (RNAi) WBPaper00005654
- F58F12.1: (RNAi) WBPaper00005654; (RNAi) WBPaper00024944; (RNAi) WBPaper00040984
- F59A6.4: (RNAi) WBPaper00005654
- F59B1.8: (RNAi) WBPaper00030811
- F59E12.3: (RNAi) WBPaper00006395
- fah-1 (Fumarylacetoacetase): (RNAi) WBPaper00005654; (RNAi) WBPaper00024497; (RNAi) WBPaper00040984
- fars-1: (RNAi) WBPaper00004402; (RNAi) WBPaper00040984; (RNAi) WBPaper00041034
- fars-3 (Phenylalanine--tRNA ligase beta subunit): (RNAi) WBPaper00040984; (RNAi) WBPaper00041034
- fat-2: (allele) WBPaper00005233; (RNAi) WBPaper00031804
- fat-3 (Delta(6)-fatty-acid desaturase fat-3;Fatty acid desaturase domain-containing protein): (allele) WBPaper00005233; (RNAi) WBPaper00005654
- fat-5 (Delta(9)-fatty-acid desaturase fat-5): (allele) WB:WBVar00249468; (RNAi) WBPaper00031804
- fat-6: (RNAi) WBPaper00005654; (RNAi) WBPaper00006395; (RNAi) WBPaper00031804; 1 more
- fat-7: (RNAi) WBPaper00006395; (RNAi) WBPaper00031804
- fath-1: (RNAi) WBPaper00004402; (RNAi) WBPaper00005599; (RNAi) WBPaper00006395
- fau-1: (RNAi) WBPaper00006395
- fbn-1: (RNAi) WBPaper00006395; (RNAi) WBPaper00040984
- fbxa-158: (RNAi) WBPaper00030811
- fbxa-163: (RNAi) WBPaper00030811
- fib-1: (RNAi) WBPaper00005599
- fipr-1: (RNAi) WBPaper00004651
- flad-1: (RNAi) WBPaper00006395
- fln-2: (RNAi) WBPaper00006395
- flp-2: (RNAi) WBPaper00006395
- flp-6 (QQDSEVEREMM): (RNAi) WBPaper00006395
- flr-1 (amiloride-sensitive sodium channel family protein): (allele) WBPaper00038347; (allele) WB:WBVar00242487; (allele) WB:WBVar00274923; 4 more
- flr-3: (allele) WB:WBVar00274931
- flr-4: (allele) WBPaper00025117; (allele) WB:WBVar00242520; (allele) WB:WBVar00274929
- frg-1: (RNAi) WBPaper00005654
- frh-1: (RNAi) WBPaper00005599; (RNAi) WBPaper00006395; (RNAi) WBPaper00028282
- frm-10: (RNAi) WBPaper00006395
- frm-3: (RNAi) WBPaper00024497
- fshr-1: (RNAi) WBPaper00005654
- ftt-2: (RNAi) WBPaper00027135
- fum-1: (RNAi) WBPaper00005654; (RNAi) WBPaper00006395
- fzo-1: (allele) WB:WBVar00250150; (RNAi) WBPaper00005654; (RNAi) WBPaper00006395; 1 more
- gadr-4 (uncharacterized protein): (RNAi) WBPaper00005654; (RNAi) WBPaper00006395; (RNAi) WBPaper00031057
- gakh-1: (RNAi) WBPaper00006395
- garr-1: (RNAi) WBPaper00005654; (RNAi) WBPaper00006395
- gars-1: (RNAi) WBPaper00040984; (RNAi) WBPaper00041034
- gck-4: (RNAi) WBPaper00006395
- gcn-2: (allele) WBPaper00041212
- gcp-2.1: (allele) WBPaper00049244
- gcy-33: (RNAi) WBPaper00036429
- gdh-1: (RNAi) WBPaper00024497; (RNAi) WBPaper00040984
- gei-13: (RNAi) WBPaper00027135
- gei-17: (RNAi) WBPaper00006395; (RNAi) WBPaper00027631
- gei-4: (RNAi) WBPaper00027135
- gen-1: (RNAi) WBPaper00005654; (RNAi) WBPaper00024497
- gex-2: (RNAi) WBPaper00006395
- gex-3: (RNAi) WBPaper00027756
- gfi-1: (RNAi) WBPaper00006395; (RNAi) WBPaper00039838
- gfi-2: (RNAi) WBPaper00006395
- gfm-1: (RNAi) WBPaper00005654; (RNAi) WBPaper00040984
- gkow-1: (RNAi) WBPaper00006395
- glb-25: (RNAi) WBPaper00005654
- gld-1: (RNAi) WBPaper00040984
- gld-2: (RNAi) WBPaper00004402
- gld-4 (Poly(A) RNA polymerase gld-4): (RNAi) WBPaper00006395
- gldi-1: (RNAi) WBPaper00005654
- gldi-11: (RNAi) WBPaper00005599; (RNAi) WBPaper00005654
- glit-1: (RNAi) WBPaper00005654; (RNAi) WBPaper00006395
- glp-1: (RNAi) WBPaper00027756
- glp-4: (RNAi) WBPaper00006395; (RNAi) WBPaper00040984; (RNAi) WBPaper00041034

Identifier: WBPhenotype:0000031
Parent terms: is a general pace of development variant; is a retarded heterochronic variations; is a growth rate variant
